regulation of protein processing
Bos taurus, Gene Ontology annotations

Any process that modulates the frequency, rate or extent of protein processing, a protein maturation process achieved by the cleavage of a peptide bond or bonds within a protein.

Identifier: GO:0070613
Synonyms: regulation of protein maturation by peptide bond cleavage
Parent terms: is a regulation of proteolysis; is a regulation of protein maturation
Regulates: regulates protein processing
Child terms with annotated genes: regulation of plasminogen activation (12); positive regulation of protein processing (17); negative regulation of protein processing (9); regulation of protein processing in phagocytic vesicle (2)
Aspect: biological process
Evidence codes: IEA electronic annotation; ISS sequence or structural similarity

Genes annotated directly (2):
- RNF139 (ring finger protein 139): involved in, IEA
- PRSS37 (serine protease 37): involved in, ISS; IEA

Further genes annotated to more specific terms (26):
GSK3B, TNP2, SERPINF2, SERPINE2, SUFU, LRRK2, PLGRKT, ANXA2, MELTF, TMEM98, MYH9, CLEC3B, TNP1, NKD2, GH1, NLRC4, SNX12, THBS1, SERPINE1, GAS1, S100A10, CCBE1, GSN, ASTL, F12,
TNF
